ligand-gated monoatomic ion channel activity involved in regulation of presynaptic membrane potential (GO:0099507)
Homo sapiens, miEAA, GO Annotations indirect mature

microRNAs (168):
hsa-miR-100-3p, hsa-miR-103a-3p, hsa-miR-107, hsa-miR-1179, hsa-miR-1199-5p, hsa-miR-1208, hsa-miR-1224-3p, hsa-miR-1238-3p, hsa-miR-124-3p, hsa-miR-1251-3p, hsa-miR-126-3p, hsa-miR-126-5p, hsa-miR-1260a, hsa-miR-1260b, hsa-miR-1265, hsa-miR-1266-5p, hsa-miR-1271-5p, hsa-miR-1277-5p, hsa-miR-129-5p, hsa-miR-1304-3p, hsa-miR-1470, hsa-miR-181b-2-3p, hsa-miR-181b-3p, hsa-miR-182-5p, hsa-miR-183-3p,
hsa-miR-186-5p, hsa-miR-188-3p, hsa-miR-190a-3p, hsa-miR-1910-3p, hsa-miR-192-5p, hsa-miR-196a-5p, hsa-miR-203a-3p, hsa-miR-205-3p, hsa-miR-211-3p, hsa-miR-2116-3p, hsa-miR-222-5p, hsa-miR-223-5p, hsa-miR-2355-3p, hsa-miR-2682-5p, hsa-miR-26a-1-3p, hsa-miR-26a-2-3p, hsa-miR-297, hsa-miR-302c-5p, hsa-miR-30a-3p, hsa-miR-30d-3p, hsa-miR-30e-3p, hsa-miR-31-3p, hsa-miR-3121-3p, hsa-miR-3140-5p, hsa-miR-3148,
hsa-miR-3156-3p, hsa-miR-3160-5p, hsa-miR-3180-5p, hsa-miR-3184-3p, hsa-miR-335-5p, hsa-miR-339-5p, hsa-miR-34b-5p, hsa-miR-3614-3p, hsa-miR-3622a-5p, hsa-miR-3646, hsa-miR-3672, hsa-miR-3686, hsa-miR-3691-3p, hsa-miR-3924, hsa-miR-411-5p, hsa-miR-4257, hsa-miR-4267, hsa-miR-4269, hsa-miR-4270, hsa-miR-4297, hsa-miR-4303, hsa-miR-4307, hsa-miR-4329, hsa-miR-4420, hsa-miR-4423-3p,
hsa-miR-4438, hsa-miR-4441, hsa-miR-4446-5p, hsa-miR-4452, hsa-miR-4469, hsa-miR-4482-3p, hsa-miR-449c-5p, hsa-miR-4503, hsa-miR-4511, hsa-miR-4518, hsa-miR-4524b-3p, hsa-miR-4652-3p, hsa-miR-4659a-3p, hsa-miR-4659b-3p, hsa-miR-4667-3p, hsa-miR-4691-5p, hsa-miR-4743-3p, hsa-miR-4762-3p, hsa-miR-4766-5p, hsa-miR-4768-5p, hsa-miR-4769-3p, hsa-miR-4775, hsa-miR-4778-3p, hsa-miR-4790-3p, hsa-miR-4795-3p,
hsa-miR-483-3p, hsa-miR-484, hsa-miR-495-5p, hsa-miR-5003-3p, hsa-miR-500a-5p, hsa-miR-501-5p, hsa-miR-5011-5p, hsa-miR-511-3p, hsa-miR-5196-3p, hsa-miR-519d-5p, hsa-miR-520a-5p, hsa-miR-525-5p, hsa-miR-532-3p, hsa-miR-545-5p, hsa-miR-548ae-3p, hsa-miR-548ah-3p, hsa-miR-548aj-3p, hsa-miR-548am-3p, hsa-miR-548aq-3p, hsa-miR-548b-3p, hsa-miR-548j-3p, hsa-miR-548x-3p, hsa-miR-552-5p, hsa-miR-5581-5p, hsa-miR-5582-3p,
hsa-miR-5584-5p, hsa-miR-5586-3p, hsa-miR-567, hsa-miR-5699-5p, hsa-miR-590-3p, hsa-miR-6124, hsa-miR-6502-3p, hsa-miR-6511a-5p, hsa-miR-6515-3p, hsa-miR-653-3p, hsa-miR-670-3p, hsa-miR-670-5p, hsa-miR-6715b-5p, hsa-miR-6731-3p, hsa-miR-6749-3p, hsa-miR-6751-3p, hsa-miR-6754-5p, hsa-miR-676-3p, hsa-miR-6760-3p, hsa-miR-6792-3p, hsa-miR-6792-5p, hsa-miR-6795-3p, hsa-miR-6807-5p, hsa-miR-6808-5p, hsa-miR-6817-3p,
hsa-miR-6833-3p, hsa-miR-6849-3p, hsa-miR-6858-3p, hsa-miR-6864-3p, hsa-miR-6867-5p, hsa-miR-6873-3p, hsa-miR-6875-3p, hsa-miR-6887-3p, hsa-miR-6893-5p, hsa-miR-7110-3p, hsa-miR-7150, hsa-miR-7151-3p, hsa-miR-7159-3p, hsa-miR-8068, hsa-miR-873-3p, hsa-miR-885-3p, hsa-miR-940, hsa-miR-96-5p
